# Autoimmune hemolytic anemia

Organism: Homo sapiens
Source: Enrichr library Rare Diseases AutoRIF Gene Lists
Set type: genes associated with a disease
Resource: https://amp.pharm.mssm.edu/geneshot/

Genes (121):
APC, C5, CIC, MAG, BAD, PTPN6, GAN, CFH, NLRP3, C2, MARS1, ACD, RAG1, CRP, FYB1, KIT, CD4, LPL, CD59, EPB41L2, CD14, EFS, KY, HLA-B, FOXP3,
CTLA4, CD5, G6PD, EPB41L1, C3, ADA, CD28, CD52, IL17C, RHO, REN, CD46, TBX21, CDA, ABO, AIM2, ZAP70, PDCD1, DCT, CHAD, MAL, CR1, CD2, FH, APCS,
FCGR2B, CD40, CD19, POMC, AGT, LAT, VWF, PNP, DPT, IL4, BOLL, SERPING1, HBA1, POLE, GALE, ITCH, STIM1, CD55, PIGA, NODAL, HLA-DRB1, MTOR, CAPS, CD22, HP,
ACR, BCR, AIDA, MPL, GPI, TP53, CD69, HAMP, RHCE, STAT3, CCL2, AIP, ADAMTS13, RHD, IDE, FAS, CAD, CD47, RAN, MARCO, SCD, TG, SCT, HLA-A, TPO,
CAST, RET, EPO, CD34, C4B, RAG2, SOD1, PRKN, LRBA, SIRPA, AGA, C1S, TNF, CD38, SRC, CD80, IL10, SRI, GET1, SSB, CD27
